GO term: S-(hydroxymethyl)glutathione dehydrogenase [NAD(P)+] activity
Species: Pseudomonas aeruginosa PAO1
Database: Gene Ontology annotations
Description: Catalysis of the reaction: S-(hydroxymethyl)glutathione + NAD(P)+ = S-formylglutathione + NAD(P)H + H+.
Identifier: GO:0051903
Parent terms: is a oxidoreductase activity, acting on the CH-OH group of donors, NAD or NADP as acceptor
Child terms with annotated genes: S-(hydroxymethyl)glutathione dehydrogenase (NADP+) activity (1); S-(hydroxymethyl)glutathione dehydrogenase (NAD+) activity (1)
Aspect: molecular function
Evidence codes: IBA biological aspect of ancestor; IEA electronic annotation

Genes annotated directly (1):
- adhC (alcohol dehydrogenase): enables, IEA; IBA
